AGR3 (Homo sapiens): relations recorded in curated interaction databases

AGR3 interacts with AKT1 (IntAct/BioGRID) [PMID 25640309]; AP1B1 (IntAct/BioGRID) [PMID 32296183]; APC (IntAct/BioGRID) [PMID 25640309]; ASB10 (IntAct/BioGRID) [PMID 21988832]; BAG1 (BioGRID) [PMID 34428256]; BCAR3 (IntAct/BioGRID) [PMID 25640309]; C11orf54 (BioGRID) [PMID 35831314]; CASP8 (IntAct/BioGRID) [PMID 25640309]; CATSPER1 (IntAct/BioGRID) [PMID 32296183]; CD46 (IntAct/BioGRID) [PMID 32296183]; CGRRF1 (IntAct/BioGRID) [PMID 32296183]; CNNM3 (IntAct/BioGRID) [PMID 32296183]; DAG1 (BioGRID/HPRD) [PMID 12592373]; DESI1 (IntAct/BioGRID) [PMID 32296183]; EDA2R (IntAct/BioGRID) [PMID 32296183]; ERLIN1 (IntAct/BioGRID) [PMID 25416956, 32296183]; ESR2 (IntAct/BioGRID) [PMID 25640309]; FXYD3 (IntAct/BioGRID) [PMID 32296183]; HSD17B10 (BioGRID) [PMID 35831314]; KRTAP11-1 (IntAct/BioGRID) [PMID 32296183]; LIME1 (IntAct/BioGRID) [PMID 32296183]; LSM1 (IntAct/BioGRID) [PMID 32296183]; LYPD3 (BioGRID) [PMID 12592373]; MMGT1 (IntAct/BioGRID) [PMID 32296183]; NEK6 (HPRD) [PMID 12592373].
AGR3 interacts with NRM (IntAct/BioGRID) [PMID 32296183]; NTAQ1 (IntAct/BioGRID) [PMID 32296183]; NUP62 (IntAct/BioGRID) [PMID 21516116, 25416956, 32296183]; PDZK1IP1 (IntAct/BioGRID) [PMID 32296183]; PRAF2 (IntAct/BioGRID) [PMID 32296183]; PTPN1 (IntAct/BioGRID) [PMID 25640309]; SGTA (IntAct/BioGRID) [PMID 25416956, 32296183]; SGTB (IntAct/BioGRID) [PMID 32296183]; SPINT1 (IntAct/BioGRID) [PMID 32296183]; TGFB1 (IntAct/BioGRID) [PMID 25640309]; TIMMDC1 (IntAct/BioGRID) [PMID 32296183]; TMEM14B (IntAct/BioGRID) [PMID 32296183]; UBQLN1 (IntAct/BioGRID) [PMID 21516116, 25416956, 32296183]; UBQLN2 (IntAct/BioGRID) [PMID 32296183].